Organism: Homo sapiens
Source: Enrichr library DisGeNET
Set type: genes associated with a disease
Resource: https://www.disgenet.org

Genes (15):
AGK, CRYAB, DES, DMD, DNAJB5, EMD, LAMP2, LMNA, MYH7, RYR1, SLC3A2, TAFAZZIN, TK2, TPM1, TTN

Gene list: Disorder of skeletal muscle
